Phenotype: Pyridoxine-responsive sideroblastic anemia
Species: Homo sapiens
Database: Human Phenotype Ontology gene annotations
Description: A type of sideroblastic anemia that is alleviated by pyridoxine (vitamin B-6) treatment.
Identifier: HP:0005522
Synonyms: Pyridoxine-responsive sideroblastic anaemia
Parent terms: is a Sideroblastic anemia

Genes with this phenotype in their diseases (24):
- XRCC2 (X-ray repair cross complementing 2): Fanconi anemia (ORPHA:84, very frequent)
- ERCC4 (ERCC excision repair 4, endonuclease catalytic subunit): Fanconi anemia (ORPHA:84, very frequent)
- MAD2L2 (mitotic arrest deficient 2 like 2): Fanconi anemia (ORPHA:84, very frequent)
- PALB2 (partner and localizer of BRCA2): Fanconi anemia (ORPHA:84, very frequent)
- BRCA1 (BRCA1 DNA repair associated): Fanconi anemia (ORPHA:84, very frequent)
- BRIP1 (BRCA1 interacting DNA helicase 1): Fanconi anemia (ORPHA:84, very frequent)
- PNPO (pyridoxamine 5'-phosphate oxidase): Pyridoxamine-5-phosphate deficiency-developmental and epileptic encephalopathy (ORPHA:79096, occasional)
- SLX4 (SLX4 structure-specific endonuclease subunit): Fanconi anemia (ORPHA:84, very frequent)
- RAD51 (RAD51 recombinase): Fanconi anemia (ORPHA:84, very frequent)
- RAD51C (RAD51 paralog C): Fanconi anemia (ORPHA:84, very frequent)
- FANCM (FA complementation group M): Fanconi anemia (ORPHA:84, very frequent)
- FANCE (FA complementation group E): Fanconi anemia (ORPHA:84, very frequent)
- FANCA (FA complementation group A): Fanconi anemia (ORPHA:84, very frequent)
- FANCL (FA complementation group L): Fanconi anemia (ORPHA:84, very frequent)
- UBE2T (ubiquitin conjugating enzyme E2 T): Fanconi anemia (ORPHA:84, very frequent)
- FANCC (FA complementation group C): Fanconi anemia (ORPHA:84, very frequent)
- FAAP100 (FA core complex associated protein 100): Fanconi anemia (ORPHA:84, very frequent)
- FANCD2 (FA complementation group D2): Fanconi anemia (ORPHA:84, very frequent)
- BRCA2 (BRCA2 DNA repair associated): Fanconi anemia (ORPHA:84, very frequent)
- FANCI (FA complementation group I): Fanconi anemia (ORPHA:84, very frequent)
- FANCF (FA complementation group F): Fanconi anemia (ORPHA:84, very frequent)
- FANCG (FA complementation group G): Fanconi anemia (ORPHA:84, very frequent)
- FANCB (FA complementation group B): Fanconi anemia (ORPHA:84, very frequent)
- RFWD3 (ring finger and WD repeat domain 3): Fanconi anemia (ORPHA:84, very frequent)
